Organism: Drosophila melanogaster
Source: Gene Ontology annotations
Aspect: molecular function
Evidence codes: IBA biological aspect of ancestor; IPI physical interaction

Genes annotated directly (10):
- Diap1 (Death-associated inhibitor of apoptosis 1): enables, IPI with eff PMID:12021769
- CG3356 (uncharacterized protein): enables, IPI with Ubc4 PMID:11862484
- Aos1 (Activator of SUMO 1): enables, IPI with lwr PMID:11884525
- nopo (no poles): enables, IPI with ben PMID:19141674
- Uev1A (Ubiquitin-conjugating enzyme variant 1A): enables, IPI with ben PMID:19141674
- ari-1 (ariadne 1): enables, IPI with Ubc10 PMID:10880484; IPI with Ubc10 PMID:29689197; IBA
- p53 (p53): enables, IPI with Ubc6 PMID:21205821
- Rpn10 (Regulatory particle non-ATPase 10): enables, IPI with Ubc4 PMID:11862484
- rpr (reaper): enables, IPI with Bruce PMID:21886178
- ben (bendless): enables, IPI with Uev1A PMID:19141674

Genes annotated directly: enables, IBA (7):
- CG2681 (uncharacterized protein)
- ari-2 (ariadne 2)
- sinah (sina homologue)
- sina (seven in absentia)
- CG33144 (uncharacterized protein)
- park (parkin)
- CG12362 (uncharacterized protein)

GO term: ubiquitin conjugating enzyme binding
Binding to a ubiquitin conjugating enzyme, any of the E2 proteins.
Identifier: GO:0031624
Parent terms: is a ubiquitin-like protein conjugating enzyme binding
